Roberts syndrome
Homo sapiens, Orphanet rare diseases and associated genes

A rare multiple congenital anomalies/dysmorphic syndrome characterized by the association of highly variable limb reduction defects affecting both upper and lower limbs, growth retardation, microcephaly, craniofacial anomalies and variable neurodevelopmental delay.

Identifier: ORPHA:3103
Parent terms: is a Syndrome with limb reduction defects; is a Orofacial clefting syndrome; is a Multiple congenital anomalies/dysmorphic syndrome-intellectual disability; is a Genetic multiple congenital anomalies/dysmorphic syndrome-intellectual disability; is a Musculoskeletal disease with cataract; is a Genetic syndrome with limb reduction defects

Associated genes (1):
- ESCO2 (establishment of sister chromatid cohesion N-acetyltransferase 2): disease-causing germline mutation(s), PMID:20301332
